Relations of Homo sapiens WBP1L in curated interaction databases, through Pathway Commons

WBP1L interacts with ABHD16A (IntAct/BioGRID) [PMID 32296183]; CASP6 (IntAct) [PMID 32814053]; CCK (IntAct) [PMID 32814053]; CRYAA (IntAct) [PMID 32814053]; DYNC1H1 (IntAct) [PMID 32814053]; EIF2S3 (IntAct) [PMID 32814053]; EPN2 (IntAct/BioGRID) [PMID 32296183]; ERN1 (IntAct) [PMID 32814053]; FGFR3 (IntAct) [PMID 32814053]; FKBP1A (IntAct) [PMID 32814053]; FLNA (IntAct) [PMID 32814053]; GRIN2C (IntAct) [PMID 32814053]; GSN (IntAct) [PMID 32814053]; HSPA2 (IntAct) [PMID 32814053]; LAMP2 (IntAct) [PMID 32814053]; LIG4 (BioGRID) [PMID 22990118]; PIAS4 (IntAct) [PMID 32814053]; PRPF40A (IntAct) [PMID 32814053]; RAN (IntAct) [PMID 32814053]; RIGI (BioGRID) [PMID 32513696]; SARS1 (IntAct) [PMID 32814053]; SGTA (IntAct/BioGRID) [PMID 25416956]; UBQLN1 (IntAct) [PMID 32814053]; VIRMA (BioGRID) [PMID 29507755].